GO term: negative regulation of uterine smooth muscle contraction
Species: Mus musculus
Database: Gene Ontology annotations
Description: Any process that decreases the frequency, rate or extent of uterine smooth muscle contraction.
Identifier: GO:0070473
Synonyms: down regulation of uterine smooth muscle contraction; down-regulation of uterine smooth muscle contraction; downregulation of uterine smooth muscle contraction; negative regulation of myometrial contraction; negative regulation of myometrial smooth muscle contraction; negative regulation of myometrium contraction
Parent terms: is a negative regulation of smooth muscle contraction; is a regulation of uterine smooth muscle contraction
Regulates: negatively regulates uterine smooth muscle contraction
Aspect: biological process
Evidence codes: IEA electronic annotation; ISO sequence orthology

Genes annotated directly (2):
- Adra2c (adrenergic receptor, alpha 2c): involved in, ISO; IEA
- Adra2a (adrenergic receptor, alpha 2a): involved in, ISO; IEA
